Relations of Homo sapiens RNF215 in curated interaction databases, through Pathway Commons

RNF215 interacts with CAPN15 (BioGRID) [PMID 33961781]; CHRNB4 (BioGRID) [PMID 33961781]; KCNC4 (IntAct/BioGRID) [PMID 28514442, 33961781].